exogenous protein binding
Canis lupus familiaris, Gene Ontology annotations

Binding to a protein or protein complex from a different species, for example a pathogen molecule binding to a host protein.

Identifier: GO:0140272
Parent terms: is a protein binding
Child terms with annotated genes: virus receptor activity (22); virus coreceptor activity (1)
Aspect: molecular function
Evidence codes: IEA electronic annotation

Genes annotated directly (1):
- SLC3A2 (solute carrier family 3 member 2): enables, IEA

Further genes annotated to more specific terms (22):
- VLDLR (very low density lipoprotein receptor)
- CLDN6 (claudin 6)
- NECTIN1 (nectin cell adhesion molecule 1)
- LOC111093726 (uncharacterized LOC111093726)
- DAG1 (dystroglycan 1)
- CLDN9 (claudin 9)
- CLDN1 (claudin 1)
- CLEC4G (C-type lectin domain family 4 member G)
- SLAMF1 (signaling lymphocytic activation molecule family member 1)
- SLC7A1 (solute carrier family 7 member 1)
- ACE2 (angiotensin converting enzyme 2)
- XPR1 (xenotropic and polytropic retrovirus receptor 1)
- PLSCR1 (phospholipid scramblase 1)
- HAVCR1 (hepatitis A virus cellular receptor 1)
- PVR (PVR cell adhesion molecule)
- SIVA1 (SIVA1 apoptosis inducing factor)
- ILF3 (interleukin enhancer binding factor 3)
- CD4 (CD4 molecule)
- CLEC5A (C-type lectin domain containing 5A)
- MYH9 (myosin heavy chain 9)
- LRP4 (LDL receptor related protein 4)
- LRP1 (LDL receptor related protein 1)
